NCIH358 LUNG
Homo sapiens, Enrichr library Cancer Cell Line Encyclopedia

Set type: genes highly expressed in a cancer cell line relative to other lines
Resource: https://portals.broadinstitute.org/ccle/home

Genes (66):
- EDNRA (endothelin receptor type A)
- KCNV1 (potassium voltage-gated channel modifier subfamily V member 1)
- LOC91948
- ATP8B3 (ATPase phospholipid transporting 8B3)
- LINC00470 (long independently transcribed non-coding RNA 470)
- HTR2C (5-hydroxytryptamine receptor 2C)
- CFAP45 (cilia and flagella associated protein 45)
- DNM3 (dynamin 3)
- PCDHB15 (protocadherin beta 15)
- LOC100379224
- RNF17 (ring finger protein 17)
- SHOC1 (shortage in chiasmata 1)
- MAGEA8 (MAGE family member A8)
- CNTNAP4 (contactin associated protein family member 4)
- RNF212 (ring finger protein 212)
- SFTA3 (surfactant associated 3)
- MIR9-1HG (MIR9-1 host gene)
- LOC100129917
- NT5DC4 (5'-nucleotidase domain containing 4)
- PCGF3 (polycomb group ring finger 3)
- ADH1C (alcohol dehydrogenase 1C (class I), gamma polypeptide)
- AGBL3 (AGBL carboxypeptidase 3)
- DHRS2 (dehydrogenase/reductase 2)
- MMP13 (matrix metallopeptidase 13)
- IFITM10 (interferon induced transmembrane protein 10)
- TCAM1P (testicular cell adhesion molecule 1, pseudogene)
- CCNB3 (cyclin B3)
- WFDC10B (WAP four-disulfide core domain 10B)
- PCDHB8 (protocadherin beta 8)
- SSX5 (SSX family member 5)
- TMPRSS11E (transmembrane serine protease 11E)
- DCAF4L1 (DDB1 and CUL4 associated factor 4 like 1)
- MAEL (maelstrom spermatogenic transposon silencer)
- SYCE1 (synaptonemal complex central element protein 1)
- CYSRT1 (cysteine rich tail 1)
- PCDHB17P (protocadherin beta 17 pseudogene)
- DNAAF3 (dynein axonemal assembly factor 3)
- HCG4 (HLA complex group 4)
- CCDC171 (coiled-coil domain containing 171)
- LOC100506791
- GBA3 (glucosylceramidase beta 3 (gene/pseudogene))
- CALN1 (calneuron 1)
- LOC100631378
- PCDHA9 (protocadherin alpha 9)
- PCED1B (PC-esterase domain containing 1B)
- FMR1NB (FMR1 neighbor)
- PWAR5 (Prader Willi/Angelman region RNA 5)
- FOXR2 (forkhead box R2)
- LOC100506272
- H2BC1 (H2B clustered histone 1)
- FER1L4 (fer-1 like family member 4 (pseudogene))
- ZNF677 (zinc finger protein 677)
- ZNF891 (zinc finger protein 891)
- REM2 (RRAD and GEM like GTPase 2)
- SAP25 (Sin3A associated protein 25)
- PCDHA3 (protocadherin alpha 3)
- COX7B2 (cytochrome c oxidase subunit 7B2)
- B3GNT7 (UDP-GlcNAc:betaGal beta-1,3-N-acetylglucosaminyltransferase 7)
- AACSP1 (acetoacetyl-CoA synthetase pseudogene 1)
- FBXL13 (F-box and leucine rich repeat protein 13)
- LOC100507516
- PCDHB6 (protocadherin beta 6)
- C19orf18 (chromosome 19 open reading frame 18)
- BASP1-AS1 (BASP1 antisense RNA 1)
- OR51B4 (olfactory receptor family 51 subfamily B member 4)
- TMEM156 (transmembrane protein 156)
